Organism: Homo sapiens
Source: singleCellBase
Tissue: Kidney

Markers, PMID 32946775 (2):
CARTPT, INSM1

Markers, PMID 32946775 (1):
- CARTPT (CART prepropeptide)

Markers, PMID 32946775 (2):
CHGB, TH

Cell type: Sympathoblasts, Kidney
Papers: Single-Cell Characterization of Malignant Phenotypes and Developmental Trajectories of Adrenal Neuroblastoma
